Set: PMC10300376-mmc1.pdf-1-MAPK15 MAPK15
Species: Homo sapiens
Database: Enrichr library Rummagene kinases
Study: PMC10300376
Set type: gene sets mined from supplementary tables of open-access papers
Resource: https://rummagene.com/

Genes (22):
- ARHGEF4 (Rho guanine nucleotide exchange factor 4)
- CCDC81 (coiled-coil domain containing 81)
- CHRNA6 (cholinergic receptor nicotinic alpha 6 subunit)
- EVX1 (even-skipped homeobox 1)
- GDNF (glial cell derived neurotrophic factor)
- HOXD10 (homeobox D10)
- HOXD4 (homeobox D4)
- HOXD8 (homeobox D8)
- HOXD9 (homeobox D9)
- IMMP2L (inner mitochondrial membrane peptidase subunit 2)
- MAPK15 (mitogen-activated protein kinase 15)
- MGMT (O-6-methylguanine-DNA methyltransferase)
- MSX1 (msh homeobox 1)
- MYT1 (myelin transcription factor 1)
- OR2A5 (olfactory receptor family 2 subfamily A member 5)
- OR4K5 (olfactory receptor family 4 subfamily K member 5)
- PIGV (phosphatidylinositol glycan anchor biosynthesis class V)
- PRDM14 (PR/SET domain 14)
- TBX15 (T-box transcription factor 15)
- TTLL3 (tubulin tyrosine ligase like 3)
- UBQLNL (ubiquilin like)
- WHR1 (winged helix repair factor 1)
